Organism: Homo sapiens
Source: miEAA, miRWalk GO mature

microRNAs (49):
hsa-let-7b-5p, hsa-let-7e-5p, hsa-miR-1-3p, hsa-miR-101-3p, hsa-miR-103a-3p, hsa-miR-107, hsa-miR-10a-5p, hsa-miR-128-3p, hsa-miR-130a-3p, hsa-miR-130b-3p, hsa-miR-138-5p, hsa-miR-145-5p, hsa-miR-149-5p, hsa-miR-16-5p, hsa-miR-186-5p, hsa-miR-192-5p, hsa-miR-193b-3p, hsa-miR-197-3p, hsa-miR-20b-5p, hsa-miR-215-5p, hsa-miR-222-3p, hsa-miR-223-3p, hsa-miR-24-3p, hsa-miR-25-3p, hsa-miR-27a-3p,
hsa-miR-27b-3p, hsa-miR-320a-3p, hsa-miR-324-3p, hsa-miR-335-5p, hsa-miR-339-5p, hsa-miR-33a-5p, hsa-miR-34a-5p, hsa-miR-34b-5p, hsa-miR-34c-5p, hsa-miR-362-3p, hsa-miR-374b-5p, hsa-miR-449a, hsa-miR-484, hsa-miR-590-3p, hsa-miR-613, hsa-miR-629-5p, hsa-miR-7-5p, hsa-miR-744-5p, hsa-miR-765, hsa-miR-766-3p, hsa-miR-92a-3p, hsa-miR-92b-3p, hsa-miR-93-3p, hsa-miR-98-5p

microRNA set: GO0055088 lipid homeostasis
